MP_ABNORMAL_ABDUCENS_NERVE_MORPHOLOGY
Mus musculus, MSigDB 2026.2.Mm, Mammalian Phenotype Ontology

any structural anomaly of the sixth cranial nerve, which originates in the abducens nucleus of the pons and sends motor fibers to the lateral rectus muscles of the eye

Exact source: MP:0001070

Members (5):
D930028M14Rik, Egr2, Kif21a, Psph, Trp53bp2
